Relations of Homo sapiens YBX1 in MSigDB transcription factor motif sets, through Pathway Commons

YBX1 has its expression controlled by FOXO4; GATA1; HIF1A; LEF1; MYC; MYCN; NF1; SP1; SRY; TCF3; YY1.